Organism: Arabidopsis thaliana
Source: Gene Ontology annotations
Aspect: biological process
Evidence codes: IEA electronic annotation; IMP mutant phenotype

Genes annotated directly (2):
- GRP17 (glycine rich protein 17): involved in, IMP PMID:10655594
- RDR6 (RNA-dependent RNA polymerase 6): acts upstream of or within, IMP PMID:19767457

Genes annotated directly: involved in, IEA (38):
- AT1G11280 (S-locus lectin protein kinase family protein)
- AT1G11300 (G-type lectin S-receptor-like Serine/Threonine-kinase)
- AT1G11303 (G-type lectin S-receptor-like Serine/Threonine-kinase)
- AT1G11330 (S-locus lectin protein kinase family protein)
- AT1G11340 (G-type lectin S-receptor-like Serine/Threonine-kinase)
- AT1G11410 (S-locus lectin protein kinase family protein)
- AT1G34300 (lectin protein kinase family protein)
- AT1G61360 (S-locus lectin protein kinase family protein)
- AT1G61370 (S-locus lectin protein kinase family protein)
- AT1G61390 (S-locus lectin protein kinase family protein)
- AT1G61400 (S-locus lectin protein kinase family protein)
- AT1G61420 (S-locus lectin protein kinase family protein)
- AT1G61430 (S-locus lectin protein kinase family protein)
- AT1G61440 (S-locus lectin protein kinase family protein)
- AT1G61460 (G-type lectin S-receptor-like Serine/Threonine-kinase)
- AT1G61480 (S-locus lectin protein kinase family protein)
- AT1G61490 (S-locus lectin protein kinase family protein)
- AT1G61500 (S-locus lectin protein kinase family protein)
- AT1G61550 (S-locus lectin protein kinase family protein)
- AT1G61610 (S-locus lectin protein kinase family protein)
- AT2G19130 (S-locus lectin protein kinase family protein)
- AT2G24620 (S-locus glycoprotein family protein)
- AT2G41890 (curculin-like (mannose-binding) lectin family protein / PAN domain-containing protein)
- AT3G12000 (S-locus related protein SLR1, putative (S1))
- AT4G03230 (G-type lectin S-receptor-like Serine/Threonine-kinase)
- AT4G11900 (S-locus lectin protein kinase family protein)
- AT4G27290 (S-locus lectin protein kinase family protein)
- AT4G27300 (S-locus lectin protein kinase family protein)
- AT5G03700 (D-mannose binding lectin protein with Apple-like carbohydrate-binding domain-containing protein)
- AT5G24080 (Protein kinase superfamily protein)
- B120 (S-locus lectin protein kinase family protein)
- PSEUDOSRKA (miscRNA)
- RK1 (receptor kinase 1)
- RK2 (receptor kinase 2)
- RK3 (receptor kinase 3)
- RLK4 (receptor-like protein kinase 4)
- SD1-13 (S-domain-1 13)
- SD1-29 (S-domain-1 29)

Further genes annotated to more specific terms (14):
SEC15A, AT4G13266, SEC5A, SEC6, SEC5B, SEC3A, SEC3B, SEC10b, SEC15B, YAO, SEC8, AT1G10180, SEC10, EXO84B

GO term: recognition of pollen
A cell recognition process in which pollen is recognized and either accepted or rejected by cells in the stigma.
Identifier: GO:0048544
Synonyms: pollen recognition
Parent terms: is a cell recognition
Child terms with annotated genes: acceptance of pollen (13); rejection of pollen from other species (1)
